Organism: Homo sapiens
Source: ChEA3 tissue library, brain
Content: genes co-expressed with the factor in samples of this tissue

Co-expressed genes (300):
CES1P2 TUBB4BP5 ACTR3BP6 RP11-408A13.2 RP11-433C9.3 RP11-268P4.2 SPATA31D5P NMNAT1P2 APOBEC3H RP11-365D9.1 RBKS KRABD5P1 RP3-366N23.4 ZDHHC20P1 RP11-255M6.1 MCOLN2 NPAP1 GHSR LDHAL6CP AC020550.7 RP11-460G11.2 ZNF99 HSD17B7P1 EXOC3L2 CT476828.20
GALR1 TCF23 TASL PDE6C LY9 AL365202.1 OTUD6A ZNF652 SEC14L6 PDE6A SRSF6 TMEM236 NUP210P3 RP11-585F1.6 IKZF3 NLRP12 TNFRSF9 FTH1P25 NECTIN4 KIR3DX1 CYSLTR2 ADH4 RP11-153M7.3 PSPC1P2 TRAV26-2
RP11-746M1.2 PRRG4 PPIHP1 GGNBP1 ADGRF1 RDH16 AC068724.1 IFNA17 NLRP13 AEBP2 LCE2B PRSS3P1 PCED1CP GGT6 SLC22A25 ADIPOR1P1 KRT223P ADAM29 ZNF195 AL355480.3 RP11-446P9.1 PPP1CB RP11-40H19.1 ANKRD34B AC112198.1
AKR1B15 ZNF619 ALPK1 CTD-2045M21.1 AC079150.2 MRPL9P1 TMEM154 ANKRD10 SHISAL2A PARP15 TECRL OR5BS1 UMOD RP11-356K22.1 AC090774.2 TPTE2P2 CLEC17A RP1-76C18.1 GSDMA ADRB3 FIMP1 ATP8B3 TRAPPC3L GTF2IP7 CTB-31N19.2
RP11-149F8.4 MBIP ARF6 FCAR PTPN7 FABP5P4 MMS22L HMGXB4 RP11-237P21.1 AC023449.2 CASP14 ZNF286A HEATR4 CRX AC004076.7 SPATA6L PRSS38 CABP4 RP1-300I2.2 CFAP107 MED6P1 SFTA3 ZDHHC13 RP11-307A17.2 FYB2
TMEM185AP1 GADL1 GPR65 PTPRVP SSX1 CCDC38 MLLT3 RND3 USHBP1 ZNF517 SLC30A2 TMEM105 FGD5P1 RP11-157K17.5 DEDD AP006285.1 AP006285.2 ZNF587 EFCAB3 TMEM156 RIPPLY3 LDHC FRG1HP NREP RP4-669P10.19
SH2D6 RP11-286N22.8 CNOT9 SPN OCLN UGT2A1 RP11-515E23.1 ZNF284 NHSL1 CHP1 GSG1 CTD-2206N4.4 DYNLL1P4 ACSM6 SLC5A5 PABPC1P11 KLRD1 ZBTB3 ETNK1 NXNL2 TOR1AIP2 KLF8 SLC25A45 ZNF674 ZNF562
CSNK1A1 UGT2B15 ZNF714 RHBG TMEM33 TMSB15A ZBTB8B C1QTNF9 RARS2 ERICH4 OR52M1 CST9 SRSF3 ACVR2A MYOM3 ZNF969P LLNLR-285B5.1 INTS6 RP11-124L9.1 PROSER3 PPIP5K2 RP1-217P22.2 SLC36A2 SRL BCRP1
EPPIN OR5AN1 RP11-484L7.2 KRT42P MARCKS C4BPB DUSP6 C1orf167 RP11-244E17.1 KCNK6 PATE4 SOX6 ZNF490 SLC22A16 XRRA1 CTRC FFAR2 DPYSL2 HTRA4 NIBAN3 CELA3B ZFP82 SIGLEC10 SMARCE1 NR1I3
HINFP GCSAML MGAT4EP UBR1 CIROZ CTC-281F24.3 AC109486.1 DDAH1 NUDT16L2P ZNF605 CRACR2A HTN1 CTD-2554C21.2 CASP2 PAFAH1B2 FMO5 SLC22A11 FBXO47 IARS2P1 ZNF549 RBM4 OLA1P3 BNIPL CRBN SLFN12L
LPAL2 AC008072.1 AC156455.2 CD180 MAP1B IZUMO1 RP11-362F19.2 CATSPERB ZNF891 CATIP TMEM209 LRRC74B GTSF1 CARD8 DNASE1L3 ZNF814 BRD7P5 SLC15A1 LGSN AC004813.1 LRRC2 SCML4 POTEC LCN15 ZIK1
ACKR2 EYA3 CLLU1 CTCFL FAM227A IAH1 ACP4 CA6 NUDT19 KCNE1 RRN3P1 CA12 CTD-2583A14.9 AASS DUOX2 AADACL3 SLC39A9 PIWIL3 AP1S3 RP11-118H4.1 DFFB MRLN AMD1P4 RP5-1000K24.2 CLEC4C

Transcription factor: ZNF425 (zinc finger protein 425)
